# late endosome (GO:0005770)

Organism: Caenorhabditis elegans
Source: WormEnrichr library GO Cellular Component GeneRIF Predicted zscore
Set type: genes predicted for the term from their co-expression with genes already linked to it

Genes (200):
unc-83, F37A8.5, nhr-20, dmsr-1, crim-1, F26F12.3, pmk-3, marc-5, T12A7.2, pde-4, nrx-1, R05G6.10, unc-43, ikb-1, nlr-1, twk-7, F28E10.1, mef-2, DH11.5, F46G10.2, C32F10.4, mlk-1, C44H9.5, F21C10.3, K09F5.6,
lntl-1, madd-2, nhr-126, hif-1, kcc-2, clp-4, nhr-6, egl-44, lin-18, miz-1, tom-1, K05F1.6, sem-4, unc-108, M03C11.1, unc-18, F40B5.2, fmil-1, pdfr-1, lin-2, pitp-1, T28D6.4, unk-1, toe-4, scrm-1,
mfb-1, mig-39, Y9C2UA.1, nhr-96, wdfy-3, C26D10.6, F25F8.1, ppm-2, F54D1.6, trk-1, vps-32.1, egl-8, C29H12.6, F10E7.9, pde-3, nep-26, daf-4, M01H9.3, egl-10, kin-29, nhr-138, seb-3, gpa-7, daf-5, T19D12.6,
K02A6.3, daf-19, olrn-1, unc-2, sek-1, nhr-42, frm-10, M02E1.1, T01E8.1, rbf-1, max-1, unc-36, unc-103, lin-59, lin-14, C24A8.6, vhp-1, bam-2, C18B12.4, spv-1, gpcp-1, zfp-1, adah-1, mpz-1, ptp-1,
pkc-1, dmsr-8, adm-2, exc-5, klc-2, plx-2, dep-1, unc-16, exc-7, Y43F8C.3, rig-1, fbxl-1, F33G12.6, frm-7, R07G3.8, tps-1, unc-73, F35B12.10, jun-1, camt-1, syd-9, mgl-2, nhr-40, nhr-88, zfh-2,
slo-1, nep-21, snx-27, C34F6.10, F43G6.8, pef-1, sma-9, soc-2, unc-53, nhr-18, nhr-3, F53C3.5, F21D12.3, unc-79, syd-1, ncr-1, nhr-49, atgp-1, bug-1, unc-64, F20D6.8, Y44A6C.1, B0198.3, aakg-4, tax-6,
fbxa-24, nhl-3, C14A4.12, nhr-21, cccp-1, mapk-15, nhr-4, nipi-3, nhr-120, txt-19, ttyh-1, dlk-1, F07H5.5, aex-3, dgk-5, F47B8.3, pry-1, ZC443.3, rskn-2, unc-94, syx-2, unc-13, unc-14, F42C5.9, cpna-5,
cest-26, hda-4, F47B8.2, F28C1.3, abts-3, gbb-1, klp-4, T13H5.1, lgc-39, ZK287.1, ckr-2, F32B5.7, tpra-1, inx-10, gid-2, jnk-1, bar-1, magi-1, ptp-3, egl-15, jip-1, lpr-2, rsf-1, plc-1, ipla-2
